C2 nucleus pulposus
Mus musculus, Alliance of Genome Resources curated wild-type expression

Identifier: EMAPA:19420
Parent terms: is a nucleus pulposus; part of C2 intervertebral disc
Aspect: anatomical structure

Genes expressed here (2):
- Rbm48 (RNA binding motif protein 48): (TS23, RNA in situ) PMID:21267068
- Cdh2 (cadherin 2): (TS23, RNA in situ) PMID:21267068
